Organism: Mus musculus
Source: Gene Ontology annotations
Aspect: biological process
Evidence codes: IEA electronic annotation; ISO sequence orthology

Genes annotated directly (2):
- Tap1 (transporter 1, ATP-binding cassette, sub-family B (MDR/TAP)): involved in, IEA; ISO
- Tap2 (transporter 2, ATP-binding cassette, sub-family B (MDR/TAP)): involved in, IEA; ISO

Further genes annotated to more specific terms (3):
Atp2a2, Atp2a3, Tmem94

GO term: cytosol to endoplasmic reticulum transport
The directed movement of substances from the cytosol to the endoplasmic reticulum of a cell.
Identifier: GO:0046967
Synonyms: cytosol to ER transport
Parent terms: is a intracellular transport; is a transmembrane transport
Child terms with annotated genes: magnesium ion transport from cytosol to endoplasmic reticulum (1); calcium ion transport from cytosol to endoplasmic reticulum (2)
